Organism: Drosophila melanogaster
Source: Gene Ontology annotations
Aspect: biological process
Evidence codes: IBA biological aspect of ancestor; IDA direct assay; IEA electronic annotation; IMP mutant phenotype; ISS sequence or structural similarity

Genes annotated directly (22):
- Rph (Rabphilin): involved in, ISS PMID:10908590
- Syt1 (Synaptotagmin 1): involved in, ISS PMID:10908590
- unc-13 (unc-13): involved in, IMP PMID:10526334
- mfr (misfire): involved in, ISS PMID:10908590
- Syt4 (Synaptotagmin 4): involved in, ISS PMID:10908590
- CDase (Ceramidase): involved in, IMP PMID:15356190
- mth (methuselah): involved in, IMP PMID:12367510
- Csp (Cysteine string protein): involved in, ISS PMID:10908590
- Syn (Synapsin): involved in, ISS PMID:10908590
- Rim (Rab3 interacting molecule): involved in, ISS PMID:10908590
- Chc (Clathrin heavy chain): involved in, IMP PMID:18762582
- Syt7 (Synaptotagmin 7): involved in, ISS PMID:10908590
- Hip14 (Huntingtin-interacting protein 14): involved in, IMP PMID:18158335; IBA
- nSyb (neuronal Synaptobrevin): involved in, IMP PMID:20688915; IEA
- Syngr (Synaptogyrin): involved in, ISS PMID:10908590
- Snapin (SNAP associated protein): involved in, IBA; ISS PMID:10908590
- Sytbeta (Synaptotagmin beta): involved in, ISS PMID:10908590
- Cadps (Calcium-dependent secretion activator): involved in, IMP PMID:11516399; IEA; ISS PMID:10908590
- stmA (stambha A): involved in, IMP PMID:16510714
- cpx (complexin): involved in, IMP PMID:17873870; ISS; IBA
- Mctp (Multiple C2 domain and transmembrane region protein): involved in, IDA (occurs in neuromuscular junction) PMID:28485711; IMP (occurs in neuromuscular junction) PMID:28485711
- Scamp (scamp): involved in, ISS PMID:10908590

Further genes annotated to more specific terms (17):
alphaSnap, Vps45, Snap29, Snap24, Sytalpha, Rop, Snap25, stac, shi, gammaSnap1, comt, Nsf2, Fife, Vap33, Syx1A, unc-13-4A, gammaSnap2

GO term: synaptic vesicle exocytosis
Fusion of intracellular membrane-bounded vesicles with the pre-synaptic membrane of the neuronal cell resulting in release of neurotransmitter into the synaptic cleft.
Identifier: GO:0016079
Parent terms: is a regulated exocytosis; is a establishment of localization in cell; is a vesicle-mediated transport in synapse; is a signal release from synapse; part of neurotransmitter secretion; part of synaptic vesicle cycle
Child terms with annotated genes: synaptic vesicle priming (17); synaptic vesicle fusion to presynaptic active zone membrane (7); calcium ion-regulated exocytosis of neurotransmitter (3); calcium-dependent activation of synaptic vesicle fusion (5)
